Organism: Mus musculus (genes given as human orthologs)
Source: Harmonizome dataset Allen Brain Atlas Adult Mouse Brain Tissue Gene Expression Profiles
Set type: tissue
Association: gene-tissue associations by differential expression of gene across tissues
Measurement: gene expression by in situ hybridization

High expression (1044):
FRMD5, NOS3, COL4A1, GRM2, AADAT, ENPP1, HPN, TSLIG2, DNASE1L3, MYOCD, DENND2B, IGF2, SULT1C3, RAD51D, FGF14, CDK20, B4GALT4, FASTKD4, PITX2, RWDD4, TMEM196, NEDD9, CRISPLD1, DENND4B, RTP2,
SERPINI1, BMP10, NXPH4, C2orf80, ZG16, LYSMD3, NRSN1, MYNN, CNTN5, SPACA7, CST5, ALDH16A1, AFF3, MEOX1, SERPINB12, C1orf50, CHRM5, C2, CAPS2, CEP41, IZUMO1, BTLA, CCL19, MBD3L1, CD44,
BRI3, ARMC12, APOF, C3orf52, TMEM79, JPH2, C3, EPHX3, PIK3R4, TMEM95, VPS16, BATF3, HIF1A, SERPINA10, NECAP2, NUP155, TMEM145, SKIDA1, TAP2, AHCTF1, CLDN8, DNER, SDSL, NKPD1, AKT1,
PLEKHF2, PTGIS, G6PC1, KATNA1, BLOC1S4, NTM, CPSF4L, FGF23, EXOSC3, TSPAN3, BDNF, CDCA7, CHRNA5, FHL5, RALYL, SPMAP2L, STXBP2, REPS2, STK4, ARHGAP6, RPRM, BMP2, PLET1, FBP2, BRINP3,
CDC42EP5, MYPN, MYLK, FBLIM1, AMDHD2, EPHB1, CALCRL, NKG7, SLC15A3, PPEF2, ETAA1, VANGL2, TSPAN17, OASL, OR52D1, SELL, ZNF518B, SLC5A11, MAP7D3, MPPED2, STAB1, CRIP1, ZBTB37, VWA1, ORMDL3,
HECA, NOX4, MIOX, NRP2, RPS27L, PATE2, CD163, SPTSSB, IFT70A, POU2F2, DUSP13B, NIM1K, SLC44A4, BRCA1, FAM181B, CARTPT, CDC25A, ASB15, COL4A5, GNAO1, C11orf86, ADM, AVPR2, KEAP1, RAB22A,
AIF1L, TRAP1, ZDHHC4, CSHL1, TYW5, SAMSN1, UPK1B, RABAC1, VTN, CHTF18, OR52H1, FLT1, FGB, GGCX, PRDM9, PRKAA2, TMPRSS6, PDGFRB, TSPAN8, TBC1D32, AVPR1A, ITGAM, CCDC127, ITLN1, MFAP2,
SLC13A3, NOTCH4, CNR2, CMC2, MYOM3, RYR3, ARFIP1, TMEM273, CCL24, NFIL3, MTMR9, FGF19, IPO9, STAT5A, TRAPPC5, CENPM, CCDC177, DNM2, FAM161B, DPH2, CES4A, BTF3L4, RNF152, SEC61B, TMEM185B,
LEP, AADAC, C1GALT1, GNMT, RABL3, RPL37, C1S, KLHDC3, GABRP, MRPS35, USHBP1, GABRG2, MPZL2, D2HGDH, PLA2G10, IER3, RPP21, GLS, PPP1R14D, CLDN5, PGLYRP1, DUSP2, CDH5, MASP2, NOXA1,
PILRA, MRC1, RSAD2, LMO4, MRPL32, HMGCS2, MED7, SIRT3, NUTF2, YTHDF2, PLA2R1, AK1, ARRDC2, IGSF1, LMNA, RNASE2, SERPIND1, CCL4, CDT1, MAGEB1, MYH7, FXYD5, PTS, POLE3, SDCBP2,
ACRV1, OR8I2, KCNQ1, WDHD1, CP, TGS1, MYL9, SRGAP1, RGS1, EXOC6, IL1RN, SCARF2, CKAP2L, WDR55, NKAIN4, RFX7, LRCH1, PROM2, THUMPD1, GRM6, MYOZ1, SLC7A6OS, SLC6A19, HSD17B2, DGKB,
SMIM5, INTS8, ERCC8, CNGA4, EDDM3B, CCL2, RIPPLY3, GALM, NUPR1, ANKMY2, BTG4, TAF9, CST11, TRAPPC2, PARVG, AXL, SERPINA11, SLC5A9, GLB1L, PWP1, TRAM2, KMO, SPMAP1, DPPA4, ADAMTS2,
PGM2, ZNF354A, TMEM14C, LAIR1, MYO5B, FCGRT, CRTAC1, COL11A1, SLC71A2, COMMD8, UPF3B, MACROD1, ZFAND2B, RHPN2, SLC25A24, ARMC7, ITGA11, TMEM184B, SERPINA12, S100A4, VASH1, ARHGAP10, NOM1, ITGAL, ZNF567,
RHPN1, SLC33A1, MYOC, SMAD5, SERPING1, S100A6, ACTL7B, CHRDL1, SLC6A13, C18orf54, ABCC9, PLAC1, MAN2A1, DCN, KMT5C, AFM, FTCD, METTL22, CD74, ACTR10, IRF1, PRRX1, TGIF2, AUNIP, SPG7,
AATF, GHRHR, HPX, CFAP418, GPR142, FOXB1, EDEM1, CHRNB1, PTPRCAP, CENPQ, LBX1, CNGA2, PRSS58, PRG2, CLSTN2, PLSCR3, NLRC4, SLC6A12, RFC4, CDKL4, SNAPC4, GPR22, C1D, GZMK, PLCB3,
PTPN13, DNAAF5, CD300C, GAST, BGN, NTSR2, CATSPER3, LAD1, UHRF1, UEVLD, GLRX2, LOC102723899, LAMC1, ART4, HYAL1, ASF1B, KMT5B, OR5J2, CCNE2, SAV1, TSLIG1, VWF, MTHFR, ADAMTS12, EML6,
NATD1, FGFR3, ORC5, DPH6, ETFB, DPEP1, MKRN1, MBL2, C1QTNF2, KRT31, CRIPTO, TMEM117, LMBRD1, VKORC1, EMG1, NLRP2, BOLL, CD320, TIMP1, RAB29, FGFBP3, ZNF410, EXOSC5, FMOD, LRRC42,
PNPLA2, IFIT2, HHAT, SLC46A3, RAB30, PELI2, CLDN10, ANXA13, RCBTB2, SMPD2, ANKS6, FKBP6, PTGDS, C14orf93, CMKLR2, CCIN, CCL22, DPF2, ITIH5, CTXN2, CD180, LRG1, CD19, KLHL42, HYAL4,
DPYSL5, TRAF3IP2, WDR46, GDPGP1, NDOR1, PIPOX, DCPH1, BARHL2, IGFBP7, POLD2, SNCAIP, GEMIN4, FGL2, CD86, SIRT5, CLCC1, RALA, RNF41, ABCB11, OLFML3, ZBP1, RNF139, BMX, IMPA2, TMLHE,
SNX11, SLC25A35, ZFP82, MYBPC2, SNRPD2, PAH, CRTC3, OR1Q1, MIA2, NFATC2IP, SLC5A12, COQ4, CCN2, LYZ, SH3PXD2A, FAM76B, HCAR2, KLHL1, SLC25A32, CXCL10, MAFG, OC90, COL1A2, SRD5A1, ASCL2,
DNAJB13, CAVIN2, LRRC8D, UQCRC1, KLHL5, DUSP12, RETN, RNF144A, HP1BP3, CENPF, PFKM, ANPEP, IFNK, SLC28A2, CXCR2, IGBP1, KCNG2, ZC2HC1C, SCAMP4, ADAT2, TMPRSS7, PKD1L1, TXNRD2, LTC4S, HYKK,
FGF3, GJB5, RBBP8, CRISPLD2, TMCO4, MORN3, SMS, NAA50, SPIC, CACNB2, HNMT, SLC26A1, CRTAP, RRH, ARHGEF17, SNAP47, SLC25A11, SRMS, TAPBPL, LY6G5B, NUFIP1, NFYC, UMOD, ASTL, OSR1,
TLR1, CAPN9, CD5L, P4HTM, HJV, ARHGAP29, SARDH, PTGER1, RGMA, SEMA4G, FGF2, PTGR2, MYOT, TKT, BIRC5, CDK18, CD93, EFR3B, CNIH3, MYCBPAP, CREBZF, HLA-DQA1, PPP4R1, ILK, COL1A1,
IL4, COMMD3-BMI1, ITPK1, KRTCAP3, PLEKHM1, TEX11, MAD2L1, AP5B1, ZFP42, USH2A, LGALS3, SLC35A5, DNAJC1, MTHFD2L, FXYD1, SUV39H2, STK3, CCDC32, ZBTB49, ABCA6, ARID3B, MS4A8, CFB, GK2, CA3,
CALR3, C11orf24, CHPT1, AAR2, GPRC5A, HNRNPC, JADE1, PDIA5, PIK3C2B, COL5A2, ODF2L, LRIT2, DAPK2, RBMX2, NHLH1, OAZ1, COX16, GSPT2, SPESP1, ELAVL2, NXPH1, ASNSD1, DCSTAMP, PEAR1, BBS10,
SNAPC3, BAIAP2L2, THBD, SLC35D4, SLC16A5, LSM11, P2RY10, SCG2, HSPA4, GPER1, SPINK1, TARS1, CLPTM1L, SLC7A5, MOGAT1, GRN, CDC14A, KRT14, LETMD1, ADH7, GPX7, FOXL1, TRIM27, CYSRT1, BAIAP2L1,
FZD2, TNFSF15, CTH, ANKRD29, MOGAT2, PSMG2, AKAP10, CACNG1, TMEM97, PTP4A3, COP1, NIPSNAP3A, LCA5L, MAPKAP1, USF2, PNLIP, PEG3, PPP1R16A, CST8, CYP3A5, PANX3, USP19, NAA20, TMEM209, ERBB4,
HDC, PTGS2, NIPSNAP2, FGG, GPHN, ERAS, NDFIP1, SYT4, NLRP5, DCAF11, G3BP1, SNX33, GRM7, CERT1, GPR174, GBP5, PAM, PRAP1, DNASE2, PLAUR, HYAL3, ADAMTSL2, RNF144B, MAGEB16, DPH7,
MMP27, GRAMD2B, NPY, TTLL12, PLEK2, OR1B1, FCF1, SEMA5A, NLGN2, TRIM56, AARSD1, MACROH2A2, KLK3, ABT1, MATN1, IFITM3, MPDU1, TACR3, SNX4, TGFB1I1, F2, ATP7A, RXFP1, GJB6, SPATS1,
SH3TC1, SHISAL1, RNASE4, EYA4, ST8SIA3, NXPE2, MAMDC2, CIITA, TGFB2, SLC46A2, TRMT11, DDX39A, SLC51A, ALPK1, FOXA1, CTSK, AREG, ZNF454, KIAA1328, NCAM2, CBX2, CYP39A1, GGT1, PRSS50, CHIA,
CDHR2, MATN3, PITHD1, SHC1, ATP4A, MPP4, ASPN, BET1, PCDH20, CSN2, USP9X, FAM114A2, PPIH, CNTD1, TP53RK, NCF1, RNASE10, GBA1, GATA2, CENPN, CCNB2, TRIM31, BBC3, C1orf54, CREB3L3,
OPN1LW, TIGD3, PRR5, FANK1, NCAPH2, YJU2, USE1, ANTXRL, OR1L6, ANKRD24, OGDH, FMO1, CMPK1, NAA60, PRMT6, SYNE2, PDE6A, UMPS, UGT2B28, IL31RA, PDE3B, MACROH2A1, RBL1, DCDC2, ITGAE,
TBC1D10B, DUSP11, DDAH2, AGPAT2, KRTCAP2, TCL1A, CCSER1, TDRD7, RNPEPL1, EGFR, FAH, ZSWIM3, TRMT6, MLF1, DGKA, ENPP5, RCN2, CLDN7, GPX6, NME5, CUL7, CMA1, GDPD4, LONP2, ZNF346,
MGARP, PDC, DMRTB1, GRIP2, ATG2B, MGAT1, LAMP3, PPP1R3D, CD274, HAUS6, OR1D2, PARD6G, LDOC1, FBP1, HPRT1, ALDH1A2, PHKB, LOC100129361, ELF3, EPHA8, LAMB2, PLD2, HINT2, SERPINA7, NMRAL1,
CDX2, SEPTIN5, FMN1, C1QB, PDZK1, IK, MAFK, UXT, ARRDC1, PCBD2, SHISA9, WNT5A, HAUS7, CHRNB2, SLC35A1, COL19A1, GPC6, TIPIN, TMEM219, CPA5, SEMA4A, CCL28, ENG, HGD, HES7,
TNFRSF19, WDR73, CSK, ARMCX3, NSUN3, EIF4EBP1, ZNF565, RGS6, OR7C2, E2F3, ABCG2, CD69, ZC3H8, SCARF1, NYAP2, LRRC25, ANXA1, CHAD, DERA, ILF3, DGAT1, ALKBH8, OR51F2, MRPS34, RNASE9,
NHLH2, CYP7B1, TRIM6-TRIM34, PARP9, RUSC2, LZTFL1, PARP8, MFN2, GRAP2, SDF4, IGFBP3, TUBD1, NKTR, POLD1, TNFAIP6, PPOX, MICU2, ZKSCAN5, CCNYL1, EGF, PSMG3, PPM1D, SLC22A13, TOR1A, SOD3,
TMEM45B, PPCDC, ARG1, PKD1L2, KYAT1, FCGR2B, IL6R, VPS37C, NRXN1, GNAS, LENEP, KRABD3, NDRG2, TM2D3, HSPA13, VAV1, SLC43A1, CCNB1, CDH22, PABPC4, EIF3I, SLC16A10, TRPM8, ZFYVE16, SLC24A3,
LRRC10, TCF25, LRRK2, WIF1, TMC3, CIMAP1C, ADAM28, NAGA, ARHGEF10L, ZIC5, RNF170, TNS2, SMIM20, DNAJC19, XIRP1, OR2C1, AURKA, RNF115, POF1B, SMAGP, LSM14A, CLNK, BTK, OXLD1, PTCHD3,
LCTL, FBXO8, ATP6V1C1, RHOH, ALKBH3, SLCO1A2, MMP12, CXCL13, SORCS1, B3GALT4, RHOC, MFSD6L, GPI, NUBP2, UBL5, SERPINA1, SLC6A20, ANGPTL7, CPXM2, CASP2, CYB561D2, PECR, RYR2, XRN2, WDFY4,
SWSAP1, RLN1, ATG7, MUSTN1, SLC17A2, NTRK1, AS3MT, FASTKD5, NPDC1, ALPG, CXorf66, AP2A1, ZC3HC1, SCN10A, CAV1, ADCYAP1, CCN4, SPAG1, SMC5, GIN1, CUBN, ERO1A, MYO10, CNNM3, FHIT,
TAFAZZIN, COPG1, IL13RA2, MTSS2, PALLD, VCAM1, MAGEB18, SASS6, RAB17, PKIA, ARX, RCC1L, AGMO, ANXA4, MEI1, CNOT4, BIRC3, DAAM2, UTF1

Low expression (553):
DDX46, RFT1, CRIM1, GPR137C, DSC1, TESC, GRIN2A, METTL4, LRRK1, PHIP, ABO, MSH3, EDA2R, RPS6KA1, HEY1, SPOUT1, CFAP53, APBA2, PASK, SLC17A7, PSMB10, SIGLEC8, THOC2, EHD1, LGALSL,
GALK2, SERTAD2, LGI1, SYTL1, PMS2, ZNF775, CDHR5, MRPL53, MAB21L4, PDCD10, RUVBL2, DPM1, DNAAF3, MRRF, SLC26A9, HDAC4, ORMDL2, PDE10A, TYW1, PEBP4, NSMCE3, THAP11, ZNF112, TFAP2A, RHBDD3,
TATDN1, CALHM6, SORBS1, FCRL1, DIAPH1, PHOSPHO1, CFAP107, NDUFS4, PIWIL1, NPM2, KPNA4, DDX28, FNDC11, SLCO2B1, SALL2, WDR82, PNPLA5, TMEM102, TCEANC2, NSUN7, SNIP1, HEY2, MYORG, PIWIL2, ABCE1,
CUL9, R3HCC1L, OIT3, VAC14, ZNF48, CFAP69, ZNF707, IHO1, ZWILCH, CTBP2, MTMR3, LYSMD1, KLK8, TEDC1, CRB2, WDR89, MLLT10, RNF4, MTDH, DACT1, KLF8, TRIM38, RAB4B, TTC39B, PLA2G4D,
FBXW9, LZTS1, MSC, AMBRA1, NQO1, KNOP1, WDR13, ZDHHC8, TTC21B, ISG20L2, SLC25A37, DUSP28, TNFRSF25, SLC45A4, CD40LG, YKT6, PIN4, STAP1, RP1, CCDC93, TUT7, MBTPS2, ICA1, CCDC187, SLK,
RBM41, CCR3, STAC, RRP9, PAN2, ATP9A, IQCE, PRDM10, FAM171A1, LRRN4, ODAD3, WWC2, CTCF, DZIP1L, DCAF15, CDCP1, TOPBP1, DPP7, XPOT, TENT4A, UPK2, PLCH2, PEDS1, B9D1, CFAP184,
JAGN1, SEC13, TMEM230, ZNF668, FYB2, GEMIN6, PPIL4, CDKN2A, FAM221A, ARL14EPL, TDRP, POLD3, ZNF710, EIF1AX, BSN, PTGES, RNF20, TAB2, NAALADL1, TMEM170A, RPRD2, TRIM29, DIS3L, ZBTB25, FBXO47,
SEC23IP, NPR3, DIXDC1, ELAPOR2, RANBP17, CSTF1, ZKSCAN1, MAGI2, CPLX1, CENPC, WNK4, FBRSL1, FGFR1OP2, RASEF, C8A, KCTD2, CTSG, LMTK2, ACR, NAT10, TFIP11, USP13, OARD1, SAFB2, THSD7A,
MRPS6, TAB1, CNKSR1, ENTREP2, ZBTB35, ATP5MF-PTCD1, GCM2, EIF4E3, NIT1, PRDM15, C16orf46, ACE2, OLFM4, SLC13A4, MTOR, ZNF367, EIF4E, CABCOCO1, TMEM14A, ZNF646, EIF5B, YEATS2, ZSCAN12, LIN28A, SEC11A,
ASAP2, LIN7B, NMNAT1, CKMT2, SLC36A3, IMP4, KCNA3, SRL, NPTX1, MTIF3, LOC101928220, KNL1, RBP2, DCTN6, HMGXB4, BCL7A, GOLT1B, TBC1D22B, GANC, TMEM266, PLEKHS1, TREH, ARF4, SGCB, PLEKHO1,
NAA40, TUSC1, SMARCE1, OAS3, ZNHIT2, ZBTB45, CDC37, IER5L, ALOXE3, RNF207, CLMP, MED9, IBTK, CREBBP, FGD1, LKAAEAR1, TMEM71, GOLGA2, GRAMD1B, STIM2, CYB5R2, RIMS1, C3orf62, ZGRF1, GATAD2A,
CLCN2, WDR64, MRPL49, RAB11FIP2, DEUP1, PSPN, USP44, RTBDN, PPP2R5E, GLMN, SCAMP2, THAP12, SFXN5, ERCC6L2, DNAH10, MIA2, MTPAP, PHRF1, NOL9, KLHDC1, PAQR5, RNF25, SLC25A16, PLEKHG4, LRP8,
GRK6, DNAI1, CIPC, RNF181, AMTN, LIN54, SKIC3, MED14, MED16, PRPF39, TBC1D30, NOL8, LDAH, GLG1, NDUFB6, FABP1, RNF19A, GDPD1, DUOX1, GPR63, ZNF385B, GTPBP2, ACTR1B, KLHL40, CDK8,
MSH2, RGS20, RNF157, INSM1, ENTPD7, MPDZ, TNMD, CDC42SE2, CYP4A11, GADD45GIP1, ASPRV1, URB1, IPO7, SUN5, C16orf95, CEP76, AP1S2, UIMC1, CBR3, VPS33B, ADGRG7, ATP4B, IPPK, TPRG1, CD8A,
EVC2, FSTL4, CSNK2A2, METTL1, TMEM86B, GPATCH1, KRT4, RAB33B, LY6G6D, GLCCI1, CLVS1, CTR9, PLA2G5, C1orf159, BRAP, REG3A, DDA1, YPEL3, SLC29A2, STYXL2, AP1M1, ABCC10, MMP13, UBE3D, CLEC4F,
TRPA1, CLMB, HAUS3, AP1AR, DIMT1, MCL1, KAT6A, NETO2, SCO1, ZC3HAV1L, PDS5A, MYO1F, AFG3L2, DDHD2, KLF9, PYROXD1, SUGCT, G0S2, PSMD6, CHMP7, ZNF319, PBRM1, CNDP2, ADCY9, MNAT1,
UBALD2, WDR62, UCN, SPATA6, PPDPF, DCLK1, NAAA, IL13, TMEM151B, DFFB, RECQL, TNFRSF13B, MCAT, ST3GAL2, ANKMY1, ROBO3, CHM, CCDC87, GUF1, KCTD17, PWWP2B, DGKI, CENATAC, DACT2, ZNF322,
MSL2, DNMT3A, VPS8, ZNF292, GTSF1L, YOD1, SMIM19, TMEM132C, MLEC, ZBTB26, TDP2, TNFSF12, NT5C, TSKS, SEL1L, RDH12, SLC7A14, GPD1, CCDC43, ATP10A, SAP30L, CAMTA2, PRAG1, MYPOP, SFMBT1,
SYT15, PKP2, NCAPD2, ENDOU, GIT1, JMJD1C, ZNF704, ZNF469, PHYHIP, NCKAP1L, KCNQ3, DDX21, PPIG, CEP295, RIOX1, TBC1D19, TGM5, CCDC60, MEIOB, ZNF560, HEATR3, FAM163B, PPP1R3G, NSD1, CTRB2,
UNC13D, PIGX, THNSL2, TAF1B, POLR1E, GAREM1, ZBED3, CPNE4, RRAGA, ANKRD45, ZBTB21, G2E3, PIGA, PLPBP, AREL1, HEBP1, TIAM2, APOBR, SMC3, TMEM217, KLF13, DHX37, KHNYN, TET1, OVOS2P,
PI16, HARBI1, GNA12, JPH1, FBXL9P, RDM1, RNF126, CERS1, YIPF3, CERS6, HK2, SOAT1, BMP1, HEBP2, EPN3, IRAG2, HELZ, GRIA3, SNTB2, CAMKMT, AMBN, PRADC1, LYSMD2, MED26, RPS6KA3,
IRF2BPL, OTUD7B, NQO2, KPNA6, IFT22, ZBTB46, PPP4R4, APCS, TRMT44, SOCS3, PARP1, CORO2A, TAF1C, HOXD3, FBXO34, RLF, RDH14, JAZF1, RNF146, PARP2, FRS2, TRMT1L, COPS7B, PDGFA, FLT4,
IFT20, CCDC121, CCT5

Set: periventricular stratum of RMa
